Organism: Homo sapiens
Source: Orphanet rare diseases and associated genes

Associated genes (1):
- CLCN2 (chloride voltage-gated channel 2): disease-causing germline mutation(s) (loss of function), PMID:23707145

Disease: Leukoencephalopathy with mild cerebellar ataxia and white matter edema
A rare neurologic disease characterized by a specific pattern of white matter abnormalities on brain imaging (magnetic resonance imaging, MRI), as well as mild ataxia, headaches, mild visual impairment, learning difficulties and cases of male infertility.
Identifier: ORPHA:363540
Parent terms: is a Leukodystrophy; is a Neurological channelopathy of the central nervous system due to a genetic chloride channel defect
